Congenital cataract-hearing loss-severe developmental delay syndrome
Homo sapiens, Orphanet rare diseases and associated genes

Congenital cataract-hearing loss-severe developmental delay syndrome is a rare, genetic, lethal, neurometabolic disease characterized by congenital cataracts, sensorineural hearing loss, severe psychomotor developmental delay, severe, generalized muscular hypotonia, and central nervous system abnormalities (incl. cerebellar and cerebral hypoplasia, hypomyelination, wide subarachnoid spaces), in the presence of low serum copper and ceruloplasmin. Nystagmus and seizures have also been reported.

Identifier: ORPHA:300313
Parent terms: is a Disorder of copper metabolism; is a Neurometabolic disease; is a Rare syndromic intellectual disability without multiple congenital anomalies/dysmorphic syndrome; is a Syndromic genetic cataract; is a Syndromic cataract

Associated genes (1):
- SLC33A1 (solute carrier family 33 member 1): disease-causing germline mutation(s), PMID:22243965
